microRNA set: MIR829
Species: Arabidopsis thaliana
Database: miEAA, miRBase Family precursor

microRNAs (1):
- ath-MIR829
